Organism: Homo sapiens
Source: singleCellBase
Tissue: Testicle

Markers, PMID 31462300 (1):
PRM1

Markers, PMID 33173058 (1):
TNP1

Cell type: Spermatid, Testicle
Papers: High-resolution analysis of germ cells from men with sex chromosomal aneuploidies reveals normal transcriptome but impaired imprinting | Single-cell analysis of developing and azoospermia Human testicles reveals central role of Sertoli cells
